glucagon family peptide binding
Macaca mulatta, Gene Ontology annotations

Binding to a member of the glucagon family peptide hormone (e.g. glucagon, glucagon-like peptides, oxyntomodulin, glicentin, ADCYAP1, GHRH, secretin, VIP, GIP).

Identifier: GO:0120022
Parent terms: is a peptide hormone binding
Aspect: molecular function
Evidence codes: IEA electronic annotation

Genes annotated directly (1):
- GIPR (gastric inhibitory polypeptide receptor): enables, IEA
